Disease: Charcot-Marie-Tooth disease type 4A
Species: Danio rerio
Database: Alliance of Genome Resources disease annotations
Description: A Charcot-Marie-Tooth disease type 4 that has material basis in mutation in the gene encoding ganglioside-induced differentiation-associated protein-1 (GDAP1) on chromosome 8q21.
Identifier: DOID:0110185
Synonyms: Charcot-Marie-Tooth disease, demyelinating, autosomal recessive, type 4A; Charcot-Marie-Tooth disease, demyelinating, type 4A; Charcot-Marie-Tooth neuropathy type 4A; CMT4A
Parent terms: is a Charcot-Marie-Tooth disease type 4; is a autosomal recessive disease
Evidence codes: IEA electronic annotation

Associated genes (1):
- gdap1 (ganglioside induced differentiation associated protein 1): implicated via orthology, IEA based on GDAP1 (Hsa)
